# abnormal eye posterior chamber morphology

Organism: Mus musculus
Source: Mouse Genome Informatics, Mammalian Phenotype annotations of single-gene genotypes

any structural anomaly of the ring-like space, filled with aqueous humor, between the iris/pupil anteriorly and the lens and ciliary body posteriorly

Genes whose perturbation gives this phenotype (3):
- Crim1 (cysteine rich transmembrane BMP regulator 1): Crim1<Gt(KST264)Byg>/Crim1<Gt(KST264)Byg> PMID:17106887
- Pxdn (peroxidasin): Pxdn<mhdakta048>/Pxdn<mhdakta048> PMID:24895407
- Tgfb2 (transforming growth factor, beta 2): Tgfb2<tm1Doe>/Tgfb2<tm1Doe> PMID:9217007

Further genes annotated to more specific terms (16):
- Lep (leptin)
- Galntl5 (UDP-N-acetyl-alpha-D-galactosamine:polypeptide N-acetylgalactosaminyltransferase-like 5)
- Nudt5 (nudix hydrolase 5)
- Il12rb1 (interleukin 12 receptor, beta 1)
- Vps9d1 (VPS9 domain containing 1)
- Brd4 (bromodomain containing 4)
- Prg2 (proteoglycan 2, bone marrow)
- Cyb561d2 (cytochrome b-561 domain containing 2)
- Slc44a1 (solute carrier family 44, member 1)
- Zfp300 (zinc finger protein 300)
- Spidr (scaffolding protein involved in DNA repair)
- Rd3 (retinal degeneration 3)
- Cd320 (CD320 antigen)
- Erg (ETS transcription factor)
- Nr1d1 (nuclear receptor subfamily 1, group D, member 1)
- Kdg4 (alpha-ketoglutarate dehydrogenase subunit 4)

Identifier: MP:0005299
Synonyms: eye posterior chamber abnormalities
Parent terms: is a abnormal anterior eye segment morphology
Child terms with annotated genes: abnormal eye posterior chamber depth (16)
